mitotic spindle assembly
Gallus gallus, Gene Ontology annotations

Mitotic bipolar spindle assembly begins with spindle microtubule nucleation from the separated spindle pole body, includes spindle elongation during prometaphase, and is complete when all kinetochores are stably attached the spindle, and the spindle assembly checkpoint is satisfied.

Identifier: GO:0090307
Synonyms: spindle assembly involved in mitosis
Parent terms: is a mitotic spindle organization; is a spindle assembly; part of mitotic sister chromatid segregation
Child terms with annotated genes: mitotic spindle midzone assembly (6)
Aspect: biological process
Evidence codes: IBA biological aspect of ancestor; IEA electronic annotation; ISS sequence or structural similarity

Genes annotated directly (2):
- CCDC61 (coiled-coil domain containing 61): involved in, ISS
- SPICE1 (spindle and centriole associated protein 1): involved in, IEA; IBA

Genes annotated directly: involved in, IEA (10):
- PIBF1 (progesterone immunomodulatory binding factor 1)
- SMC3 (structural maintenance of chromosomes 3)
- PRICKLE1 (prickle planar cell polarity protein 1)
- KIF2A (kinesin heavy chain member 2A)
- STAG2 (stromal antigen 2)
- CCDC66 (coiled-coil domain containing 66)
- BCCIP (BRCA2 and CDKN1A interacting protein)
- RAB11A (RAB11A, member RAS oncogene family)
- UHRF1 (ubiquitin like with PHD and ring finger domains 1)
- LSM14A (LSM14A, mRNA processing body assembly factor)

Genes annotated directly: involved in, IBA; IEA (8):
- WRAP73 (WD repeat containing, antisense to TP73)
- TPX2 (TPX2, microtubule nucleation factor)
- AAAS (aladin WD repeat nucleoporin)
- ARHGEF10 (Rho guanine nucleotide exchange factor 10)
- ZNF207 (zinc finger protein 207)
- ABRAXAS2 (abraxas 2, BRISC complex subunit)
- CEP192 (centrosomal protein 192)
- KIF11 (kinesin family member 11)

Genes annotated directly: involved in, IBA (4):
- ABRAXAS1 (abraxas 1, BRCA1 A complex subunit)
- CLASP2 (cytoplasmic linker associated protein 2)
- KIF20B (kinesin family member 20B)
- MZT1 (mitotic spindle organizing protein 1)

Further genes annotated to more specific terms (6):
KIF23, KIF4B, LOC429032, MAP10, PRC1, RACGAP1
